Disease: proximal symphalangism 2
Species: Xenopus laevis
Database: Alliance of Genome Resources disease annotations
Description: A proximal symphalangism that is characterized by absence of the cuboid bone and lack of shortness of the first and fifth metacarpal bones, and the presence of distal interphalangeal joint fusions and flat feet and that has material basis in heterozygous mutation in the GDF5 gene on chromosome 20q11.
Identifier: DOID:0080788
Synonyms: proximal symphalangism, 1B; SYM1B
Parent terms: is a proximal symphalangism
Evidence codes: IEA electronic annotation

Associated genes (2):
- gdf5.L (growth differentiation factor 5 L homeolog): implicated via orthology, IEA based on GDF5 (Hsa)
- gdf5.S (growth differentiation factor 5 S homeolog): implicated via orthology, IEA based on GDF5 (Hsa)
